Organism: Rattus norvegicus
Source: Gene Ontology annotations
Aspect: molecular function
Evidence codes: IBA biological aspect of ancestor; IDA direct assay; IEA electronic annotation; ISO sequence orthology; ISS sequence or structural similarity

Genes annotated directly (3):
- Aldh1a1: enables, IEA; ISS; ISO
- Aldh2: enables, IEA
- Aldh9a1: enables, IDA PMID:10702312; IDA PMID:1799975; IEA; IBA; 1 more

GO term: aminobutyraldehyde dehydrogenase (NAD+) activity
Catalysis of the reaction: 4-aminobutanal + NAD+ + H2O = 4-aminobutanoate + NADH + 2 H+.
Identifier: GO:0019145
Parent terms: is a aldehyde dehydrogenase (NAD+) activity
